ZIC3 (Zic family zinc finger 3)
Homo sapiens, ChEA3 tissue library, innate immunity

Content: genes co-expressed with the factor in samples of this tissue

Co-expressed genes (300):
SOX9, DACH1, POU3F2, FIGN, LRRC4C, POU3F4, KIAA1549L, WNT3, TMEM47, EFNB2, MAGI1, NTRK2, PPP1R9A, VANGL2, MAP6, FNBP1L, FZD3, ZIC1, AFDN, MN1, TRIM2, TOX3, STOX2, ERBB4, CTNND2,
ADGRB3, LRP4, TENM3, ROBO1, PAX3, ABI2, ZNF608, NBEA, RFX3, DDAH1, AUTS2, MAGI3, PFN2, SLC35F1, MID1, LIFR, MYEF2, DCX, GPM6B, SCN3A, LRP2, MAP2, FAT3, DCC, ASXL3,
ADGRL2, GRIA4, SOX11, KIF1B, CLVS2, GRIA3, SCRN1, AKT3, QKI, SEPTIN3, CSRNP3, SYT11, PNMA2, TMEM178B, SEMA6A, SDK1, MEGF10, JAM2, NOVA2, CADM3, FIBIN, TAGLN3, ZNF532, ELMOD1, VGLL3,
MPDZ, CACHD1, CRISPLD1, PARD3B, KIF21A, PTPRF, COL4A5, PTPRD, ANK2, DZIP1, CDH2, RUNX1T1, ZNF711, ZNF536, GLI3, ADGRL3, ANKRD50, CRB2, DCLK2, DLG5, TMEFF1, NFIA, EDNRB, RP3-403A15.5, ZIC5,
MAPK10, RBFOX2, WNK3, GOLGA2P10, TFAP2B, POU3F3, PTPRZ1, PGAP1, ST8SIA2, NOS1AP, ABAT, GRIA1, ADCY1, ARHGAP21, NEO1, KIF5A, ZFHX4, FLRT3, SGCB, CACNA2D1, CNTN2, MEX3A, MBOAT2, WNT7A, PEG3,
LRATD1, SOX1, NEUROG2, SLAIN1, ST8SIA1, PLXNA2, MYH10, AKAP6, TMEM200C, CELSR2, WASF3, DPP10, PTPN21, EPB41L4B, PCDHB2, PPFIA2, RAB6B, LRCH2, ROBO2, RUFY3, KIF5C, UNC5D, ZIC4, TENM1, DCLK1,
RELN, CXADR, TMEM132C, PAK3, ARK2C, NMNAT2, SCHIP1, ELAVL2, BSN, RFX4, PCDHGB6, TTC3, KIAA1549, SOX4, ENAH, CHL1, RCN1, PCDHA6, RCOR2, THSD7A, PDE3A, SERTAD4, TJP1, LRRN3, IGFBPL1,
EBF2, GPR161, KIF1A, SNCAIP, CNN3, GAB1, MAP1B, LMX1B, PDZRN3, PCDHB10, LRP6, CASK, CXXC4, ADCYAP1R1, RND2, KIF3A, LRRTM2, PCDHGB7, APP, NOVA1, SORBS1, IRX2, MMP16, PLCH1, RAB3C,
CASD1, NR3C2, FAM171B, FGF11, NCKAP1, NRG3, PCDH10, EFNB3, TUBB2B, CNTN1, MCC, PODXL, ID4, PCDH7, TENM2, AGAP1, UBE2QL1, NOL4, NRCAM, RCN2, ARL10, SLC16A14, PDE9A, PCYT1B, LRRC7,
SCN3B, CCDC102B, NINL, PAM, NYAP1, KIT, SPTBN1, PPP1R3C, FAM171A1, PCDH17, SOX2, SNAP91, KAZN, SRGAP3, KLHDC8A, FSTL5, SYT13, PREX2, PCDHB5, RBFOX1, KIF3C, DLG2, PLP1, SOBP, ARHGEF25,
CNTN4, DPYSL3, SYT1, PCDH18, CPLX2, GRID2, SV2A, TCAF1, WNK2, KIAA0408, IGDCC4, MMP15, MORN4, BNIP3, ZIC2, IRS1, CBX1, FHOD3, USP22, BCL9, CHST3, PRICKLE2, STK39, SMARCA1, NR2F2,
C14orf132, IGSF3, MTURN, MIR9-1HG, NPAS3, NREP, TTYH1, TMTC2, NHLH1, PGAP4, KCNQ2, YES1, NUDT3, MSL1, TMEFF2, MASP1, RFTN2, CLIP3, APC2, EN1, GOLGA6L9, PHF21B, CAMK4, LYPD1, PRR36
